# Charcot-Marie-Tooth disease axonal type 2C

Organism: Saccharomyces cerevisiae S288C
Source: Alliance of Genome Resources disease annotations
Evidence codes: IEA electronic annotation

A Charcot-Marie-Tooth disease type 2 that has material basis in heterozygous mutation in the TRPV4 gene on chromosome 12q24.

Associated genes (1):
- YVC1 (Yvc1p): implicated via orthology, IEA based on TRPV4 (Hsa)

Identifier: DOID:0110182
Synonyms: autosomal cominant axonal Charcot-Marie-Tooth disease type 2C; autosomal dominant axonal Charcot-Marie-Tooth disease, type 2C; autosomal dominant Charcot-Marie-Tooth disease type 2C; Charcot-Marie-Tooth disease type 2C; Charcot-Marie-Tooth neuropathy, type 2C; CMT2C
Parent terms: is a Charcot-Marie-Tooth disease type 2; is a autosomal dominant disease
